Organism: Homo sapiens
Source: GeneSigDB
Source paper: PMID 19530251, 19530251_suppinfo11

Genes (26):
ALG8, ATP5PD, CCT2, CDKN1B, COX5B, DGAT1, EDNRB, FGFR1, GCNT1, LMBRD2, LTV1, MANBA, MOXD1, MPPE1, NENF, NFYC, NRDC, PTGES2, RGS3, RPS6KA3, SLC43A3, TBC1D32, TMEM87B, TRPV2, VSIR,
ZCCHC7

Signature: Breast_Rozenchan09_34genes
